# CSNK1G1 (casein kinase 1 gamma 1)

Organism: Homo sapiens
Source: KEA3, HIPPIE library
Content: binding partners from HIPPIE

Interacting proteins (21):
- MKRN1 (makorin ring finger protein 1)
- LRRK2 (leucine rich repeat kinase 2)
- GLI2 (GLI family zinc finger 2)
- IKZF1 (IKAROS family zinc finger 1)
- TMEM185A (transmembrane protein 185A)
- FOXO1 (forkhead box O1)
- GCH1 (GTP cyclohydrolase 1)
- APP (amyloid beta precursor protein)
- TRAF6 (TNF receptor associated factor 6)
- RELA (RELA proto-oncogene, NF-kB subunit)
- PPP1R14A (protein phosphatase 1 regulatory inhibitor subunit 14A)
- AMER1 (APC membrane recruitment protein 1)
- KRTAP10-7 (keratin associated protein 10-7)
- CEP76 (centrosomal protein 76)
- CSNK1G2 (casein kinase 1 gamma 2)
- CSNK1G3 (casein kinase 1 gamma 3)
- YWHAQ (tyrosine 3-monooxygenase/tryptophan 5-monooxygenase activation protein theta)
- AMMECR1 (AMMECR nuclear protein 1)
- AXIN1 (axin 1)
- FAM219A (family with sequence similarity 219 member A)
- RUNDC3B (RUN domain containing 3B)
